Gene set: diabetes mellitus, type 1; diabetic nephropathies
Species: Homo sapiens
Database: Harmonizome dataset GAD Gene-Disease Associations
Description: disease cluster belonging to disease group unknown (Genetic Association Database)
Set type: disease
Association: gene-disease associations curated from genetic association studies
Measurement: genetic association by data aggregation from genome-wide association and other genetic association studies

Genes (8):
- ACE (angiotensin I converting enzyme)
- ACE2 (angiotensin converting enzyme 2)
- ACTN4 (actinin alpha 4)
- AGTR1 (angiotensin II receptor type 1)
- KIRREL1 (kirre like nephrin family adhesion molecule 1)
- LRRC7 (leucine rich repeat containing 7)
- NPHS2 (NPHS2 stomatin family member, podocin)
- TP53 (tumor protein p53)
